GO term: fructose-bisphosphate aldolase activity
Species: Candida albicans SC5314
Database: Gene Ontology annotations
Description: Catalysis of the reaction: beta-D-fructose 1,6-bisphosphate = D-glyceraldehyde 3-phosphate + dihydroxyacetone phosphate.
Identifier: GO:0004332
Parent terms: is a aldehyde-lyase activity
Aspect: molecular function
Evidence codes: IBA biological aspect of ancestor

Genes annotated directly (1):
- FBA1 (fructose-bisphosphate aldolase): enables, IBA
